# SETBP1 (SET binding protein 1)

Organism: Homo sapiens
Source: ChEA3 tissue library, skin
Content: genes co-expressed with the factor in samples of this tissue

Co-expressed genes (300):
MRTFB CREB5 NFIB BACH2 NPNT LGR5 HLF SOSTDC1 SMARCA2 PTCH1 LHX2 TET2 WNK1 HUNK LRIG3 CDH22 NCOA2 RNF152 CSRNP3 NFIA PPM1L PRDM2 EMP2 FGFR2 TIAM1
KIF12 KALRN BAZ2B RP11-452N17.1 PELI2 KAT6A KMT2E ZNF711 NCOA1 ZMIZ1 ABLIM1 DAAM1 LMX1B ABI3BP GRIP1 EGR3 L3MBTL4 PLXDC2 FOXN3 ZC3H6 PLEKHG1 GRHL2 AFF1 TET3 UBN2
DICER1 BCL11A PIK3C2B GATAD2B CREBBP RBFOX1 HOOK3 NTRK3 IRF2BP2 ATAD2B SH3D19 CLIP1 GLI3 SPRY1 NEXMIF EDAR TRIM33 CCDC6 PGAP1 SELENOP PARM1 LGALS8 LMO2 AUTS2 LIFR
PCDHB14 ATF7IP MAP3K2 SLITRK2 EFCAB14 KIAA1217 OTUD7A CDON GAB1 MED13 ECM2 SLCO2A1 RP5-1052I5.2 TSHR BCL11B SVIL BMPR2 TNRC6B ARID1B RORA MTRNR2L2 ADGRL3 PDZD2 MBNL3 BRAF
DSC3 JMY DOCK9 BRWD3 DSG1 STIM2 PLB1 THSD7A EXPH5 NFATC3 EGR2 CPE CLASP1 NEBL ZC3H11A PER3 TULP4 HIPK3 ASXL3 FAM13C VTA1P1 PIK3C2G CD34 ATXN7 DDI2
SIK3 DLG2 NCOA3 SPEN PDCD4 PNRC1 TJP1 SERTAD4 NCKAP5 KLF8 YPEL2 HIPK1 CNOT6L VANGL2 GAN GLI2 TFDP2 EXOC6B FOSL2 TAF1 AIF1 EBF1 SYNE2 TLL1 PTGER3
SLC44A5 MAST4 TTC39B ADAMTS3 CLEC5A PCDHB4 PLEKHA1 STAC2 FRS2 ZNF292 BCL2 PCDHGB1 RP3-453I5.2 TCF4 FAT3 DSP FAM135A GRM1 TPRG1 KDM7A DMD TSHZ2 FOXO3 SDR42E1 ROBO1
PALMD MAP3K1 ARAP2 BRD10 DACH1 MFSD6 MAF SASH1 WDFY3 LRATD1 ETV3 MEF2A P2RY14 ABCB11 RAPGEF5 LY75 KLHL3 APCDD1 GATA3 MYO6 NTRK2 SLC2A3P1 LRRC8B PLEKHM3 LNPEP
SESN3 MEGF9 AC011242.5 RMND5A GTF2I PCARE BCL6 PEG3 BARX2 RETREG1 PLEKHA7 AFTPH ARHGEF9 REST AFF2 UBE4B TGFB3 MPPED1 STON2 VPS36 XRN1 KIAA1671 FBXW7 PCGF3 INO80D
BICRAL HDAC4 EP300 HEATR5B PPP1R12B SMOC2 NIPBL GUCY1A2 ARHGEF3 ELK4 RELCH CMAHP SHTN1 TSPAN18 RC3H1 CYYR1 ISM1 GTF2IP1 KLF3 LDLRAD4 MTRNR2L1 ITM2B LPP C1orf21 MUC15
MPP7 CBFA2T3 VCAN MAOB TNFRSF19 PLEKHH2 LVRN ASXL2 SLC40A1 VN1R21P TC2N AIG1P1 EIF4E3 ARHGAP32 FOXI3 CSF2RB PJA2 RFX7 SPOPL HOOK1 TGM3 RNF38 TMEM200C CLEC2A DOK6
ATP7A DSC1 PREX2 CACNB4 CXCL14 MYCBP2 FRY PPP1R13B OTX1 KIF1B H3-3A ARNT PCF11 SLC16A10 COL14A1 VAV3 ZNF91 GIMAP8 BHLHE22 PCMTD1 AXIN2 MAFB PCM1 CCSER2 PUM1
